ZNF408 (zinc finger protein 408)
Homo sapiens, ChEA3 tissue library, other lower GI

Content: genes co-expressed with the factor in samples of this tissue

Co-expressed genes (300):
MRPL54, TRAPPC6A, SCAND1, NOSIP, POP7, TSSC4, UQCC3, MRPL55, NMRAL1, CCDC124, EIF4EBP3, NDUFS3, TMEM219, MRPL2, RPS19BP1, CUTA, HINT1, SPCS1, NDUFA11, MRPL27, SSNA1, FIS1, NDUFB7, CIAO2B, NDUFA13,
RNF181, UBL5, RABAC1, COX8A, ZNF593, NDUFB11, DPM3, COX4I1, FAU, ADRM1, NDUFB8, C19orf53, RNASEK, C11orf98, ARF5, MICOS13, MRPS24, MRPL53, TOMM7, ALKBH7, RPP21, AURKAIP1, NAXE, COX5B, TMEM256,
MRM3, TXN2, SWI5, NDUFAF3, ARSA, IDH3G, LAMTOR2, PRDX4, NTHL1, CHID1, SERF1B, GPS1, ELOB, UBL7, HDDC3, NELFE, PTRHD1, NKIRAS2, EIF3G, RPL26L1, COPS9, SSR4, NDUFS7, NDUFA2, NDUFA6,
MRPL34, MLST8, PEX39, SIL1, NDUFS8, H2AJ, CLPP, YIPF3, COPE, ROMO1, BAD, ANAPC15, DDT, SDR39U1, DNAJC4, EXOSC4, NDUFC2-KCTD14, SNRPD3, ZNHIT1, ARL16, ZNRD2, SPSB3, BBLN, MRPL52, PNKD,
LIN37, PRDX5, NDUFS5, NAA38, COX7A2, DGCR6L, SH3BGRL3, DYNLL1, SELENOH, DGUOK, ATOX1, UQCR11, TMEM208, NBDY, FAM32A, SCO2, TRAPPC1, POLR2L, PDRG1, CHCHD2, PMVK, ANAPC11, MRPL43, BRMS1, BTF3,
ZFPL1, COX6A1, FLYWCH2, FMC1, DDX49, TIMM17B, NOP10, WDR83OS, MRPS12, ARL2, AP2S1, EMC4, NDUFB10, JOSD2, MRPL23, MIEN1, NEDD8, BLOC1S1, ERCC1, MVB12A, MRPL14, NDUFB2, ANKRD13C-DT, PSMB3, POP5,
ISOC2, CCDC12, PMM1, APRT, NME3, MRPL12, SNU13, PSMB5, GPAA1, ZMAT5, UQCR10, TIMM13, NHP2, BSCL2, RNF7, SUPT4H1, VPS28, NDUFA8, CHLSN, NDUFA12, LAMTOR4, TECR, C8orf33, BLVRB, LAMTOR1,
PSMD9, ATP5MF, TOMM6, RABGGTA, PQBP1, MRPL20, COA3, MRPS11, UBXN1, COX7C, LSM7, REX1BD, MED16, YJU2, TMEM258, TMSB4XP4, TRADD, SNRNP25, CCDC51, COX14, EMC6, PSMB7, NDUFA7, COXFA4, THAP7,
ATP6V1F, PPDPF, GFUS, C19orf25, UBA52, KRTCAP2, PARK7, TIMM8B, MRPL11, CNPY3, PEX16, TMEM175, SNRPD1, MRPL24, SMIM20, C1orf50, DAD1, PSMC5, CSNK2B, MPND, ALKBH4, RPA3, FKBP2, TMEM205, GNG5,
USE1, MRPL28, TEX264, UXT, SELENOW, NXT1, PIN1, BABAM1, RHBDD2, GPX4, ASCC1, PHPT1, RPS15, SNRPC, EDF1, RP11-977G19.10, UQCRQ, PSMC3, GSTZ1, TRMT112, CIB1, STX10, CLTA, PRKRIP1, PSME1,
TXNDC17, MRPL40, RUVBL2, NUDC, OTUB1, MRPL38, SAP30BP, C12orf57, SURF2, MRPS18B, MTX1, DMAC1, RHBDD3, COMMD1, GCAT, MAP1S, HAX1, ERP29, TBCB, COPS6, TAF11, NDUFA3, TSPO, PRDX6, RPS21,
POLR2I, TADA3, DRAP1, RPS5, SMDT1, MIF, OST4, AIMP2, ELOF1, SGF29, TRAPPC3, ATP5PO, RPP25L, CREB3, YIF1A, ATP6V1G1, NDUFB6, NAPA, B3GAT3, COX6C, DNPH1, SF3B5, YDJC, CHMP2A, AC012314.1
